# positive regulation of protein dephosphorylation (GO:0035307)

Organism: Rattus norvegicus
Source: miEAA, GO Annotations indirect mature

microRNAs (8):
- rno-let-7a-5p
- rno-miR-1-3p
- rno-miR-150-5p
- rno-miR-181d-3p
- rno-miR-290
- rno-miR-342-3p
- rno-miR-378a-3p
- rno-miR-378a-5p
